# TRRAP

Organism: Homo sapiens
Source: miEAA, TransmiR Transcription factors precursor

microRNAs (13):
- hsa-mir-10393
- hsa-mir-17
- hsa-mir-18a
- hsa-mir-19a
- hsa-mir-19b-1
- hsa-mir-20a
- hsa-mir-4485
- hsa-mir-4745
- hsa-mir-6755
- hsa-mir-6769a
- hsa-mir-6784
- hsa-mir-6799
- hsa-mir-92a-1
